Organism: Homo sapiens
Source: DrugCentral

Targets (4):
- CHRM1 (cholinergic receptor muscarinic 1): allosteric modulator; pKd 4.8; gpcr
- CHRM2 (cholinergic receptor muscarinic 2): allosteric modulator; pKd 5.1; gpcr
- CHRM3 (cholinergic receptor muscarinic 3): allosteric modulator; pKd 5.7; gpcr
- CHRM4 (cholinergic receptor muscarinic 4): allosteric modulator; pKd 4.2; gpcr

Compound: vincamine
